RASL12 (Homo sapiens): relations recorded in MSigDB transcription factor motif sets

RASL12 has its expression controlled by ITGAL; REPIN1; TCF12; TCF3; TFAP4.